Disease: neurodevelopmental disorder with language delay and seizures
Species: Homo sapiens
Database: GenCC gene-disease validity submissions
Identifier: MONDO:0859256

Genes (1):
- TIAM1 (TIAM Rac1 associated GEF 1): limited (autosomal recessive, Ambry Genetics); strong (autosomal recessive, Labcorp Genetics (formerly Invitae)) PMID:28191890 PMID:29725052; strong (autosomal recessive, PanelApp Australia)
